aminoterminal
Homo sapiens, Harmonizome dataset GeneRIF Biological Term Annotations

Set type: biological term
Association: gene-biological term associations from literature-supported statements describing functions of genes
Measurement: association by literature curation

Genes (154):
ABCB1, ABCB9, ABCC1, ACTN1, ADAM10, ADAM9, ADAMTS13, ADIPOQ, AGT, AIM2, ALOX15B, ANKRD1, ANXA11, ANXA7, APC, APOA1, APOB, APOBEC3G, APOE, APP, AR, ASF1A, BRAF, BRCA1, BRCA2,
C4BPA, CBFB, CCKBR, CCR5, CD40LG, CDH13, CDKN2A, CEACAM1, CHD4, CHUK, CMKLR2, COL1A1, COL1A2, COL9A1, CRHR1, CRISP3, CTNNB1, CXCL10, DHX36, DLC1, DMD, DNAJA3, EDN1, EGFR, EIF4E,
EIF4G1, ESR1, EZR, FANCD2, FBN1, G6PC1, GLI2, GLP1R, GRK2, GSPT1, GSPT2, HDAC5, HJURP, HSP90AA1, HTT, IFIT1, IFIT5, IFNA2, IFNA21, IGF1, IGFBP3, IL2, IL2RB, IL33R, ITGB1,
KCNH2, KCNK12, KLK8, LGALS3, LHX3, LMNA, LTBP1, LTBP2, LY96, MADCAM1, MAP3K8, MAPK8, MMP3, MMP9, MPG, MSH2, MSN, MT-CO1, NAA10, NCOR1, NFATC2, NPPB, NPPC, NR0B1, PALB2,
PARP1, PDCD4, PDCD6, PHKA1, PHKA2, PHKB, PKP4, PLAU, PLAUR, PLCB2, PLG, POLM, POLRMT, PRKCA, PRKCZ, PRKG1, PRNP, PTGS1, RDX, RGS16, RNF123, RPE65, SCARB1, SERPING1, SFRP1,
SH3GLB1, SHBG, SIGLEC14, SIGLEC5, SLBP, SLC12A3, SLC15A1, SLC15A2, SMARCA4, SMYD3, SNX9, SOST, SSU72, STARD3, STARD3NL, STAT1, SYMPK, THBS1, TLR4, TNNT2, TP53, TP73, TRABD2A, TRIM27, UGGT1,
VASH1, VPS35, VWF, WWC1
